Organism: Homo sapiens
Source: Harmonizome dataset HMDB Metabolites of Enzymes
Set type: metabolite
Association: protein-metabolite associations by manual literature curation
Measurement: association by literature curation

Genes (30):
PNLIPRP1, LIPF, P4HB, APOC2, CES1, CPT2, MGLL, CPT1B, PNPLA2, LIPE, LIPC, CEL, GPAT3, LIPG, LIPA, PNPLA4, PNLIP, MTTP, PLIN4, LPL, PLB1, MOGAT1, CPT1A, PNLIPRP3, DGAT2,
PNLIPRP2, MOGAT3, DGAT1, PNPLA3, MOGAT2

Gene set: TG(18:0/20:0/20:1(11Z))[iso6]
Link: http://www.hmdb.ca/metabolites/HMDB05400
